Organism: Candidozyma auris
Source: Gene Ontology annotations
Aspect: cellular component
Evidence codes: IEA electronic annotation

Genes annotated directly: located in, IEA (6):
B9J08_000354, B9J08_001463, B9J08_002838, B9J08_004138, B9J08_004935, B9J08_005249

GO term: medial cortical node
A component of the cell division site that contains the mid1, cdr2, wee1, klp8, and blt1 proteins, and is involved in contractile ring localization. Medial cortical node complexes appear as cortical dots in the middle of the cell during interphase, and function to recruit other ring components in early mitosis.
Identifier: GO:0071341
Synonyms: mid1p medial cortical dot; midsome
Parent terms: is a cellular anatomical structure; part of medial cortex
Child terms with annotated genes: Cdr2 medial cortical node complex (1)
